Set: cell-cell contact zone
Species: Homo sapiens
Database: Harmonizome dataset GO Cellular Component Annotations 2015
Description: Extended zone of intimate apposition between two cells containing one or more types of intercellular junctions, e.g., the intercalated disk of muscle. (Gene Ontology, GO_0044291)
Link: http://amigo.geneontology.org/amigo/term/GO:0044291
Set type: cellular component

Genes (47):
AHNAK, AKAP6, ANK2, ANK3, ANKRD23, ATP1B1, BAIAP2L2, CAV3, CDH2, CTNNA1, DLG1, DSC2, DSG2, DSP, FGF13, FGFRL1, FLCN, GJA1, GJA5, GJC1, ITGB1, JAM3, JUP, KCNA5, KCNJ11,
KCNJ2, MYH1, OBSL1, PAK1, PCDH9, PGM5, PKP2, PKP4, RANGRF, RAP2B, RAP2C, SCN1A, SCN1B, SCN2A, SCN4B, SCN5A, SLC8A1, SLC9A1, TIAM1, TJP1, VAMP5, YWHAH
